molybdopterin molybdotransferase activity
Xenopus laevis, Gene Ontology annotations

Catalysis of the reaction adenylyl-molybdopterin + molybdate = molybdenum cofactor + AMP.

Identifier: GO:0061599
Parent terms: is a transferase activity
Aspect: molecular function
Evidence codes: IEA electronic annotation

Genes annotated directly (2):
- gphn.L (gephyrin L homeolog): enables, IEA
- gphn.S (gephyrin S homeolog): enables, IEA
